Compounds and their targets, Probes & Drugs
Organism: Homo sapiens

cenacitinib: TYK2 (inhibitor; biochemical pActivity 6.0)
TYK2 inhibitor 18 [WO2023227946]: TYK2 (inhibitor; biochemical pActivity 7.52)
PD078688: TYK2 (inhibitor; biochemical pActivity 8.4); PDE4D (inhibitor; biochemical pActivity 7.37)
nomelcitinib: TYK2 (inhibitor; biochemical pActivity 8.6)
PD156764: TYMP (biochemical pActivity 4.75)
PD179643: TYMP (biochemical pActivity 4.89)
PD182825: TYMP (biochemical pActivity 4.8; cellular pActivity 4.94); DEOA (biochemical pActivity 5.4)
PD179441: TYMP (biochemical pActivity 4.96)
PD179528: TYMP (biochemical pActivity 4.96)
PD182508: TYMP (biochemical pActivity 5.13; cellular pActivity 5.14); DEOA (biochemical pActivity 5.46)
PD182823: TYMP (biochemical pActivity 5.17); DEOA (biochemical pActivity 5.8); PNP (biochemical pActivity 5.89)
PD182495: TYMP (biochemical pActivity 5.34; cellular pActivity 5.33)
PD179060: TYMP (biochemical pActivity 5.36)
PD182883: TYMP (biochemical pActivity 5.4; cellular pActivity 5.24)
PD182881: TYMP (biochemical pActivity 5.51; cellular pActivity 5.43)
PD179062: TYMP (biochemical pActivity 5.64)
PD182880: TYMP (biochemical pActivity 5.75; cellular pActivity 5.74)
PD182518: TYMP (biochemical pActivity 5.78; cellular pActivity 5.99)
PD182879: TYMP (biochemical pActivity 5.8; cellular pActivity 5.97)
PD182852: TYMP (biochemical pActivity 5.92; cellular pActivity 5.92)
PD182878: TYMP (biochemical pActivity 6.27; cellular pActivity 6.55)
PD182914: TYMP (biochemical pActivity 6.33; cellular pActivity 6.3)
PD182882: TYMP (biochemical pActivity 6.37; cellular pActivity 6.4)
THYMINE: TYMP (inhibitor)
TIPIRACIL: TYMP (inhibitor; biochemical pActivity 7.64; cellular pActivity 8.89; drug target); DEOA (biochemical pActivity 7.58)
NOLATREXED: TYMS (antagonist; biochemical pActivity 7.81; drug target); TMP1 (inhibitor)
PD082979: TYMS (biochemical pActivity 10.05)
PD181246: TYMS (biochemical pActivity 5.01; cellular pActivity 5.16)
PD181472: TYMS (biochemical pActivity 5.27; cellular pActivity 5.27)
PD179190: TYMS (biochemical pActivity 6.08)
CB-3988: TYMS (biochemical pActivity 6.32)
CB30865: TYMS (biochemical pActivity 6.81); NAMPT (biochemical pActivity 9.0)
AG-85: TYMS (biochemical pActivity 7.16)
PD083448: TYMS (biochemical pActivity 7.27); DHFR (biochemical pActivity 5.68)
PD081688: TYMS (biochemical pActivity 7.29); DHFR (biochemical pActivity 4.96)
ICX5608936: TYMS (biochemical pActivity 7.35)
ICX5608937: TYMS (biochemical pActivity 7.43)
ICI-198583: TYMS (biochemical pActivity 7.4; cellular pActivity 7.45)
DDATHF: TYMS (biochemical pActivity 7.52); PURN (biochemical pActivity 7.0); GART (biochemical pActivity 6.66; cellular pActivity 6.92)
ICX5608935: TYMS (biochemical pActivity 7.64)
